thiosulfate-cyanide sulfurtransferase activity
Dictyostelium discoideum, Gene Ontology annotations

Catalysis of the reaction: thiosulfate + hydrogen cyanide = thiocyanate + sulfite + 2 H+.

Identifier: GO:0004792
Parent terms: is a sulfurtransferase activity
Aspect: molecular function
Evidence codes: IBA biological aspect of ancestor; IEA electronic annotation

Genes annotated directly (4):
- DDB_G0267698 (hypothetical protein): enables, IBA
- DDB_G0277009 (hypothetical protein): enables, IBA
- DDB_G0291816 (hypothetical protein): enables, IEA
- mocs3 (molybdenum cofactor synthesis 3): enables, IBA
